Organism: Rattus norvegicus
Source: miEAA, GO Annotations indirect mature

microRNAs (1):
rno-miR-214-3p

microRNA set: glycerolipid metabolic process (GO:0046486)
